# Sarcomatoid carcinoma of the lung

Organism: Homo sapiens
Source: DisGeNET, all sources
Class: Neoplastic Process

Score below 0.1, mostly text-mined (11):
ALK, CALB2, CLDN4, EGFR, GATA3, JAK2, MET, MUC4, KDM6B, EML4, RRM2B

UMLS: C1708781
